# hamster

Organism: Homo sapiens
Source: Harmonizome dataset Phosphosite Textmining Biological Term Annotations
Set type: biological term
Association: protein-biological term associations by occurrence of biological term in abstracts of publications describing phosphosite on protein
Measurement: association by text-mining

Genes (138):
- ACACA (acetyl-CoA carboxylase alpha)
- ACE (angiotensin I converting enzyme)
- ADCY6 (adenylate cyclase 6)
- ADORA2A (adenosine A2a receptor)
- ADRA2A (adrenoceptor alpha 2A)
- ADRB2 (adrenoceptor beta 2)
- ADRB3 (adrenoceptor beta 3)
- AGTR1 (angiotensin II receptor type 1)
- AKT1 (AKT serine/threonine kinase 1)
- AMPH (amphiphysin)
- ATP7A (ATPase copper transporting alpha)
- ATXN1 (ataxin 1)
- BAD (BCL2 associated agonist of cell death)
- BAG3 (BAG cochaperone 3)
- BDKRB2 (bradykinin receptor B2)
- CACNA1C (calcium voltage-gated channel subunit alpha1 C)
- CAD (carbamoyl-phosphate synthetase 2, aspartate transcarbamylase, and dihydroorotase)
- CALD1 (caldesmon 1)
- CALM1 (calmodulin 1)
- CAMK2A (calcium/calmodulin dependent protein kinase II alpha)
- CAMK2B (calcium/calmodulin dependent protein kinase II beta)
- CCKAR (cholecystokinin A receptor)
- CDC6 (cell division cycle 6)
- CDH5 (cadherin 5)
- CDK2AP1 (cyclin dependent kinase 2 associated protein 1)
- CERT1 (ceramide transporter 1)
- CFTR (CF transmembrane conductance regulator)
- CNR2 (cannabinoid receptor 2)
- CREB1 (cAMP responsive element binding protein 1)
- CRYAB (crystallin alpha B)
- CUL5 (cullin 5)
- CYBA (cytochrome b-245 alpha chain)
- DDX3X (DEAD-box helicase 3 X-linked)
- DRD1 (dopamine receptor D1)
- DUSP1 (dual specificity phosphatase 1)
- ECE1 (endothelin converting enzyme 1)
- EGFR (epidermal growth factor receptor)
- ELK1 (ETS transcription factor ELK1)
- EPN1 (epsin 1)
- ERCC3 (ERCC excision repair 3, TFIIH core complex helicase subunit)
- FANCG (FA complementation group G)
- GHR (growth hormone receptor)
- GJA1 (gap junction protein alpha 1)
- GLP1R (glucagon like peptide 1 receptor)
- GNA13 (G protein subunit alpha 13)
- GP1BA (glycoprotein Ib platelet subunit alpha)
- GP1BB (glycoprotein Ib platelet subunit beta)
- GSK3A (glycogen synthase kinase 3 alpha)
- GSK3B (glycogen synthase kinase 3 beta)
- GTF2I (general transcription factor IIi)
- H2AX (H2A.X variant histone)
- H3C1 (H3 clustered histone 1)
- HCRTR1 (hypocretin receptor 1)
- HMGN1 (high mobility group nucleosome binding domain 1)
- HRH1 (histamine receptor H1)
- HSP90AB1 (heat shock protein 90 alpha family class B member 1)
- HSPB1 (heat shock protein family B (small) member 1)
- IGFBP1 (insulin like growth factor binding protein 1)
- IL1R1 (interleukin 1 receptor type 1)
- INSR (insulin receptor)
- IRS1 (insulin receptor substrate 1)
- ITGA3 (integrin subunit alpha 3)
- ITGB3 (integrin subunit beta 3)
- ITPKA (inositol-trisphosphate 3-kinase A)
- ITPR1 (inositol 1,4,5-trisphosphate receptor type 1)
- JAK2 (Janus kinase 2)
- KCNE1 (potassium voltage-gated channel subfamily E regulatory subunit 1)
- KCNK3 (potassium two pore domain channel subfamily K member 3)
- KCNMB4 (potassium calcium-activated channel subfamily M regulatory beta subunit 4)
- KCNQ1 (potassium voltage-gated channel subfamily Q member 1)
- KCNQ4 (potassium voltage-gated channel subfamily Q member 4)
- KIF23 (kinesin family member 23)
- KRT6C (keratin 6C)
- KRT8 (keratin 8)
- LMTK1 (lemur tail kinase 1)
- MAPK1 (mitogen-activated protein kinase 1)
- MAPK3 (mitogen-activated protein kinase 3)
- MAPT (microtubule associated protein tau)
- MTOR (mechanistic target of rapamycin kinase)
- MUC1 (mucin 1, cell surface associated)
- MYL12B (myosin light chain 12B)
- MYL9 (myosin light chain 9)
- NDUFA1 (NADH:ubiquinone oxidoreductase subunit A1)
- NOS1 (nitric oxide synthase 1)
- NOS3 (nitric oxide synthase 3)
- NPY1R (neuropeptide Y receptor Y1)
- NR3C1 (nuclear receptor subfamily 3 group C member 1)
- NTRK2 (neurotrophic receptor tyrosine kinase 2)
- NUCLEOLIN (nucleolin multifunctional protein)
- OPRD1 (opioid receptor delta 1)
- OPRK1 (opioid receptor kappa 1)
- OPRM1 (opioid receptor mu 1)
- OSBP (oxysterol binding protein)
- PDCL (phosducin like)
- PDGFRB (platelet derived growth factor receptor beta)
- PDPK1 (3-phosphoinositide dependent protein kinase 1)
- PER2 (period circadian regulator 2)
- PLA2G4A (phospholipase A2 group IVA)
- PLCG1 (phospholipase C gamma 1)
- PLD1 (phospholipase D1)
- PLEC (plectin)
- PLIN1 (perilipin 1)
- PLN (phospholamban)
- PLSCR1 (phospholipid scramblase 1)
- POLR2A (RNA polymerase II subunit A)
- PPARA (peroxisome proliferator activated receptor alpha)
- PPP1R3A (protein phosphatase 1 regulatory subunit 3A)
- PRKAA1 (protein kinase AMP-activated catalytic subunit alpha 1)
- PRKCD (protein kinase C delta)
- PTK2 (protein tyrosine kinase 2)
- PTPN11 (protein tyrosine phosphatase non-receptor type 11)
- PTPN6 (protein tyrosine phosphatase non-receptor type 6)
- PXN (paxillin)
- RCC1 (regulator of chromosome condensation 1)
- RELA (RELA proto-oncogene, NF-kB subunit)
- REPS2 (RALBP1 associated Eps domain containing 2)
- RPS6 (ribosomal protein S6)
- RPS6KA1 (ribosomal protein S6 kinase A1)
- RPS6KB1 (ribosomal protein S6 kinase B1)
- SELP (selectin P)
- SHC1 (SHC adaptor protein 1)
- SIRPA (signal regulatory protein alpha)
- SLC18A2 (solute carrier family 18 member A2)
- SNAP25 (synaptosome associated protein 25)
- SNCA (synuclein alpha)
- SPACA1 (sperm acrosome associated 1)
- SPHK1 (sphingosine kinase 1)
- SRC (SRC proto-oncogene, non-receptor tyrosine kinase)
- SRI (sorcin)
- SSTR2 (somatostatin receptor 2)
- STAR (steroidogenic acute regulatory protein)
- STAT5A (signal transducer and activator of transcription 5A)
- TAGLN (transgelin)
- TFRC (transferrin receptor)
- TPD52 (tumor protein D52)
- TRPV1 (transient receptor potential cation channel subfamily V member 1)
- TSC2 (TSC complex subunit 2)
- VIPR1 (vasoactive intestinal peptide receptor 1)
